microRNA set: 2022-03-06 00:00:00
Species: Homo sapiens
Database: miEAA, miRTarBase mature

microRNAs (96):
hsa-miR-17-5p, hsa-miR-6779-5p, hsa-miR-30c-5p, hsa-miR-3152-5p, hsa-miR-4797-5p, hsa-miR-93-5p, hsa-miR-612, hsa-miR-3609, hsa-miR-661, hsa-miR-520f-5p, hsa-miR-3689a-3p, hsa-miR-6827-5p, hsa-miR-30d-5p, hsa-miR-30b-3p, hsa-miR-6860, hsa-miR-920, hsa-miR-383-3p, hsa-miR-4432, hsa-miR-1273h-5p, hsa-miR-1277-5p, hsa-miR-526b-3p, hsa-miR-6788-5p, hsa-miR-5591-5p, hsa-miR-30c-1-3p, hsa-miR-3689b-3p,
hsa-miR-6888-3p, hsa-miR-6726-5p, hsa-miR-30c-2-3p, hsa-miR-7154-3p, hsa-miR-6720-5p, hsa-miR-5187-3p, hsa-miR-3122, hsa-miR-3662, hsa-miR-6780a-5p, hsa-miR-6512-3p, hsa-miR-6732-3p, hsa-miR-190a-3p, hsa-miR-3173-3p, hsa-miR-7703, hsa-miR-3187-5p, hsa-miR-508-5p, hsa-miR-888-5p, hsa-miR-548ah-5p, hsa-miR-4522, hsa-miR-30a-5p, hsa-miR-889-3p, hsa-miR-6510-3p, hsa-miR-708-3p, hsa-miR-20b-5p, hsa-miR-29a-5p,
hsa-miR-3664-5p, hsa-miR-499a-5p, hsa-miR-562, hsa-miR-20a-5p, hsa-miR-4300, hsa-miR-16-5p, hsa-miR-28-3p, hsa-miR-3646, hsa-miR-5011-5p, hsa-miR-3913-5p, hsa-miR-30b-5p, hsa-miR-30e-5p, hsa-miR-101-5p, hsa-miR-4509, hsa-miR-5189-5p, hsa-miR-345-3p, hsa-miR-106b-5p, hsa-miR-939-3p, hsa-miR-887-5p, hsa-miR-8087, hsa-miR-200a-3p, hsa-miR-6513-5p, hsa-miR-1301-5p, hsa-miR-3135a, hsa-miR-106a-5p,
hsa-miR-519d-3p, hsa-miR-6814-5p, hsa-miR-549a-3p, hsa-miR-1285-3p, hsa-miR-3120-5p, hsa-miR-3689c, hsa-miR-7977, hsa-let-7b-5p, hsa-miR-4796-3p, hsa-miR-202-5p, hsa-miR-141-3p, hsa-miR-6502-5p, hsa-miR-25-3p, hsa-miR-4744, hsa-miR-4774-3p, hsa-miR-6090, hsa-miR-4793-3p, hsa-miR-766-3p, hsa-miR-196a-3p, hsa-miR-6891-5p, hsa-miR-450a-1-3p
